# NFYA (nuclear transcription factor Y subunit alpha)

Organism: Homo sapiens
Source: ChEA3 tissue library, muscle
Content: genes co-expressed with the factor in samples of this tissue

Co-expressed genes (300):
GTF2F1, C1DP2, ODC1, ZNF296, KLF18, FAM90A27P, ALYREF, ZNF217, ZSCAN5C, RBBP6, PNP, ZNF705A, ZNF705D, ZNF705EP, PRR23D2, PRSS58, AC073135.3, RFPL1, TRIM64FP, RP11-366M4.8, ZSCAN5DP, RP11-60C6.8, RBMXP4, CTC-360J11.5, NEUROG2,
NT5C1B-RDH14, PRR23D1, TRIM49C, RP11-440D17.5, AL008723.1, NT5C1B, KRT19P1, PRAMEF36P, PRAMEF26, TRIM43, PRAMEF9, KHDC1L, RFPL2, TRIM51CP, TPRX1, RP11-123G9.1, ZSCAN4, KHDC1P1, TRIM43B, TRIM51BP, FAM90A28P, TRIM64, RP11-432M8.2, RP11-321E2.13, ZNHIT6,
PRAMEF33, CTB-25J19.1, SLC34A2, PRAMEF8, FRG2B, RP11-554D14.4, DEFB119, STARP1, FAM90A25P, TRIM43CP, CCNA1, RP11-366M4.14, TRIM51, NLRP4, PRAMEF13, TPRX2, RP11-432M8.17, PRAMEF15, ZNF280A, PRAMEF25, RFPL4B, TRIM53CP, SPTY2D1, RP11-60C6.5, RP11-257K9.8,
NXF1, RP11-435F17.3, TRIM48, HNRNPCL2, CTD-2132H18.5, RFPL3S, AC073135.2, CTC-512J14.5, TRIM51EP, FRG2, RPL7P35, DDIAS, SRSF8, MBD3L5, HNRNPCL3, PHB1P11, RP11-432M8.11, RP11-56P9.4, PRAMEF20, DBR1, PRAMEF28P, TRIM51DP, C1DP3, TRIM49B, CTC-360J11.6,
RP11-432M8.13, RP11-265D19.6, FOXR1, RP11-60C6.6, PRAMEF6, DNTT, PRAMEF14, RP11-432M8.8, SLC10A4, B3GALNT2P1, FAM90A10, RP11-506B6.7, CTD-2325A15.3, KDM4E, FAM90A17, ZNF705G, TRIM51HP, CTR9, RP11-56P9.11, PRELID3BP4, PRAMEF12, RP11-735A19.2, RP11-366M4.19, DUXA, PRAMEF5,
PRAMEF1, SRRT, FRG2EP, SSU72L5, TAF4B, AC004870.5, TRIM51G, LEUTX, RP11-313I2.10, MBD3L2, SSU72L4, ZNF214, ZSCAN5B, RP11-321E2.6, HNRNPCL1, ZNF551, RP11-432M8.9, TRIM51FP, ALPG, PRAMEF11, ATP5PBP3, TRIM53BP, SETP21, RP11-360K13.2, EIF4A3,
MBD3L3, SIAH1, FAM90A2P, DPPA3, RP11-321E2.11, PRAMEF18, RP11-321E2.5, KLHL15, RP11-707M1.9, TRIM53AP, RFPL3, PRAMEF17, PRAMEF10, RP11-107P7.1, TRIM64EP, KPNA2, PRELID3BP6, EOMES, INSM1, KLF17, C1DP4, PRAMEF22, TRIM64B, PRAMEF7, SNAI1P1,
SSU72L2, FRG2C, FAHD2P1, CTC-287O8.1, RP11-72M10.8, EEF1A1P36, PRAMEF34P, RP11-440D17.1, SPANXN3, RP11-365H23.1, RP11-72M10.5, TRIM49D1, FBXO33, CKBP1, GPBAR1, HNRNPF, RP11-63E5.1, ZNF679, PRAMEF30P, RP11-313I2.7, BECN2, RP11-1236K1.8, ARC, RP11-351I21.7, RP11-738O11.9,
AC009237.4, RP11-357K9.2, USP29, ATP5PBP7, USP17L8, SIRT1, TRIM49D2, EMBP1, AL031601.4, PRAMEF2, RP11-88I21.1, PRAMEF27, ZNF878, CLEC17A, NUP58P1, RP11-432M8.3, DUSP21, RP11-321E2.10, CTB-14A14.2, OR2W6P, KRT8P50, FAM90A23, HSPA8, SYNJ1, PRAMEF4,
SOX9, AC018892.8, RP11-1217F2.22, OR2B6, RP11-10F11.3, RP1-102E24.6, YTHDC1, RP11-456P18.2, BHLHE22, AC084121.17, ACTBP11, UBE2SP2, RP11-219H23.2, TRIM36, CDKN2AIP, CCNE1, RP11-432M8.19, EXOSC10, RP11-1195F20.7, RP11-292I17.1, HOXB6, PIGHP1, TAS2R2, PKN2, MED26,
RCOR1, FAM90A13, RP11-471N19.1, PRAMEF32P, STIL, H1-6, BRD2, OXSR1, ZNF735, CAB39P1, RP5-1106E3.1, BRDTP1, TFIP11, FRG2FP, PTP4A1, PRR20A, PRR20B, PRR20D, PRR20E, UBE2FP1, BORA, ADPGK, ZIM3, RP11-680E19.2, APOOP2,
CT476828.11, CT476828.22, FAM90A9, PRR20C, ALG1L9P, MAP2K4P1, PRAMEF35P, HMGB3P23, TUBB4B, ELOVL4, RAET1K, FAM90A7, PABPN1, GBX2, RP1-131F15.2, MEX3C, NUDT11, CCNJ, FAM218A, TRIM49, DDX43P3, NECTIN3, FOXO1B, CDC20, DNAJA1
